# PMC6600376 F1

Organism: Homo sapiens
Source: Enrichr library PFOCR Pathways 2023
Set type: genes read from a pathway figure of a published paper
Resource: https://pfocr.wikipathways.org/

Genes (10):
PDGFB, IFNG, IGF1, CCN2, MMP12, FGF2, CXCR4, TGFA, TGFB1, MMP9

Study: PMC6600376
